Organism: Xenopus laevis
Source: Alliance of Genome Resources disease annotations
Evidence codes: IEA electronic annotation

Associated genes (80):
- phf6.L (PHD finger protein 6 L homeolog): marker via orthology, IEA based on PHF6 (Hsa)
- ptprb.S (protein tyrosine phosphatase, receptor type B S homeolog): implicated via orthology, IEA based on PTPRB (Hsa)
- calu.S (calumenin S homeolog): marker via orthology, IEA based on CALU (Hsa)
- ncoa2.S (nuclear receptor coactivator 2 S homeolog): implicated via orthology, IEA based on NCOA2 (Hsa) | marker via orthology, IEA based on NCOA2 (Hsa)
- actr2.S (ARP2 actin-related protein 2 homolog S homeolog): marker via orthology, IEA based on ACTR2 (Hsa)
- ca12.L (carbonic anhydrase XII L homeolog): marker via orthology, IEA based on CA12 (Hsa)
- rad21.S (RAD21 cohesin complex component S homeolog): marker via orthology, IEA based on RAD21 (Hsa)
- xpo1.L (exportin 1 L homeolog): marker via orthology, IEA based on XPO1 (Hsa)
- bmi1.L (BMI1 proto-oncogene, polycomb ring finger L homeolog): implicated via orthology, IEA based on BMI1 (Hsa)
- ca2.L (carbonic anhydrase 2 L homeolog): marker via orthology, IEA based on CA2 (Hsa)
- cd59.L (CD59 molecule (CD59 blood group) L homeolog): implicated via orthology, IEA based on CD59 (Hsa)
- strap.S (serine/threonine kinase receptor associated protein S homeolog): implicated via orthology, IEA based on STRAP (Hsa)
- ezh2.L (enhancer of zeste 2 polycomb repressive complex 2 subunit L homeolog): marker via orthology, IEA based on EZH2 (Hsa)
- antxr1.S (ANTXR cell adhesion molecule 1 S homeolog): implicated via orthology, IEA based on ANTXR1 (Hsa)
- efnb2.S (ephrin B2 S homeolog): implicated via orthology, IEA based on EFNB2 (Hsa)
- mbd4.L (methyl-CpG binding domain 4, DNA glycosylase L homeolog): implicated via orthology, IEA based on MBD4 (Hsa)
- nf1.S (neurofibromin 1 S homeolog): marker via orthology, IEA based on NF1 (Hsa)
- hnrnpm.L (heterogeneous nuclear ribonucleoprotein M L homeolog): marker via orthology, IEA based on HNRNPM (Hsa)
- calu.L (calumenin L homeolog): marker via orthology, IEA based on CALU (Hsa)
- brca1.L (breast cancer 1 L homeolog): marker via orthology, IEA based on BRCA1 (Hsa)
- phf6.S (PHD finger protein 6 S homeolog): marker via orthology, IEA based on PHF6 (Hsa)
- cxcr4.S (C-X-C motif chemokine receptor 4 S homeolog): marker via orthology, IEA based on CXCR4 (Hsa)
- xrcc1.L (X-ray repair complementing defective repair in Chinese hamster cells 1 L homeolog): implicated via orthology, IEA based on XRCC1 (Hsa)
- msh6.L (mutS homolog 6 L homeolog): implicated via orthology, IEA based on MSH6 (Hsa)
- gpx2.L (glutathione peroxidase 2 L homeolog): marker via orthology, IEA based on GPX2 (Hsa)
- smad10.L (SMAD family member 10 L homeolog): marker via orthology, IEA based on SMAD4 (Hsa)
- axin2l.L (axin 2 like L homeolog): marker via orthology, IEA based on AXIN2 (Hsa)
- selenos.L (selenoprotein S L homeolog): marker via orthology, IEA based on SELENOS (Hsa)
- smad4.S (SMAD family member 4 S homeolog): marker via orthology, IEA based on SMAD4 (Hsa)
- ca2.S (carbonic anhydrase 2 S homeolog): marker via orthology, IEA based on CA2 (Hsa)
- myd88.L (myeloid differentiation primary response 88 L homeolog): implicated via orthology, IEA based on MYD88 (Hsa)
- myd88.S (myeloid differentiation primary response 88 S homeolog): implicated via orthology, IEA based on MYD88 (Hsa)
- mapk14.S (mitogen-activated protein kinase 14 S homeolog): implicated via orthology, IEA based on MAPK14 (Hsa)
- actr2.L (ARP2 actin-related protein 2 homolog L homeolog): marker via orthology, IEA based on ACTR2 (Hsa)
- smarcc1.L (SWI/SNF related BAF chromatin remodeling complex subunit C1 L homeolog): marker via orthology, IEA based on SMARCC1 (Hsa)
- tp53.S (tumor protein p53 S homeolog): implicated via orthology, IEA based on TP53 (Hsa)
- cbx7.S (chromobox 7 S homeolog): marker via orthology, IEA based on CBX7 (Hsa)
- ezh2.S (enhancer of zeste 2 polycomb repressive complex 2 subunit S homeolog): marker via orthology, IEA based on EZH2 (Hsa)
- itgb3.L (integrin subunit beta 3 L homeolog): marker via orthology, IEA based on ITGB3 (Hsa)
- src.L (SRC proto-oncogene, non-receptor tyrosine kinase L homeolog): marker via orthology, IEA based on SRC (Hsa)
- selenos.S (selenoprotein S S homeolog): marker via orthology, IEA based on SELENOS (Hsa)
- akap12.L (A-kinase anchoring protein 12 L homeolog): implicated via orthology, IEA based on AKAP12 (Hsa)
- xpo1.S (exportin 1 S homeolog): marker via orthology, IEA based on XPO1 (Hsa)
- sh2b3.L (SH2B adaptor protein 3 L homeolog): marker via orthology, IEA based on SH2B3 (Hsa)
- actr3.S (ARP3 actin-related protein 3 homolog S homeolog): marker via orthology, IEA based on ACTR3 (Hsa)
- txnrd3.L (thioredoxin reductase 3 L homeolog): marker via orthology, IEA based on TXNRD3 (Hsa)
- gpx3.L (glutathione peroxidase 3 L homeolog): marker via orthology, IEA based on GPX3 (Hsa)
- strap.L (serine/threonine kinase receptor associated protein L homeolog): implicated via orthology, IEA based on STRAP (Hsa)
- src.S (SRC proto-oncogene, non-receptor tyrosine kinase S homeolog): marker via orthology, IEA based on SRC (Hsa)
- msh3.L (mutS homolog 3 L homeolog): implicated via orthology, IEA based on MSH3 (Hsa)
- smad4.L (SMAD family member 4 L homeolog): marker via orthology, IEA based on SMAD4 (Hsa)
- rad21.L (RAD21 cohesin complex component L homeolog): marker via orthology, IEA based on RAD21 (Hsa)
- txnrd3.S (thioredoxin reductase 3 S homeolog): marker via orthology, IEA based on TXNRD3 (Hsa)
- tp53.L (tumor protein p53 L homeolog): implicated via orthology, IEA based on TP53 (Hsa)
- ptprb.L (protein tyrosine phosphatase, receptor type B L homeolog): implicated via orthology, IEA based on PTPRB (Hsa)
- ncoa2.L (nuclear receptor coactivator 2 L homeolog): marker via orthology, IEA based on NCOA2 (Hsa) | implicated via orthology, IEA based on NCOA2 (Hsa)
- fubp1.L (far upstream element binding protein 1 L homeolog): marker via orthology, IEA based on FUBP1 (Hsa)
- fubp1.S (far upstream element binding protein 1 S homeolog): marker via orthology, IEA based on FUBP1 (Hsa)
- smad10.S (SMAD family member 10 S homeolog): marker via orthology, IEA based on SMAD4 (Hsa)
- xrcc1.S (X-ray repair complementing defective repair in Chinese hamster cells 1 S homeolog): implicated via orthology, IEA based on XRCC1 (Hsa)
- cbx7.L (chromobox 7 L homeolog): marker via orthology, IEA based on CBX7 (Hsa)
- axin2l.S (axin 2 like S homeolog): marker via orthology, IEA based on AXIN2 (Hsa)
- akap12.S (A-kinase anchoring protein 12 S homeolog): implicated via orthology, IEA based on AKAP12 (Hsa)
- cxcr4.L (C-X-C motif chemokine receptor 4 L homeolog): marker via orthology, IEA based on CXCR4 (Hsa)
- gstt1.L (glutathione S-transferase theta 1 L homeolog): implicated via orthology, IEA based on GSTT1 (Hsa)
- pik3ca.L (phosphatidylinositol-4,5-bisphosphate 3-kinase catalytic subunit alpha L homeolog): implicated via orthology, IEA based on PIK3CA (Hsa)
- gstm1.S (glutathione S-transferase mu 1 S homeolog): implicated via orthology, IEA based on GSTM1 (Hsa)
- pik3ca.S (phosphatidylinositol-4,5-bisphosphate 3-kinase catalytic subunit alpha S homeolog): implicated via orthology, IEA based on PIK3CA (Hsa)
- brd7.L (bromodomain containing 7 L homeolog): marker via orthology, IEA based on BRD7 (Hsa)
- rac1.L (Rac family small GTPase 1 L homeolog): marker via orthology, IEA based on RAC1 (Hsa)
- bmi1.S (BMI1 proto-oncogene, polycomb ring finger S homeolog): implicated via orthology, IEA based on BMI1 (Hsa)
- gpx3.S (glutathione peroxidase 3 S homeolog): marker via orthology, IEA based on GPX3 (Hsa)
- sh2b3.S (SH2B adaptor protein 3 S homeolog): marker via orthology, IEA based on SH2B3 (Hsa)
- efnb2.L (ephrin B2 L homeolog): implicated via orthology, IEA based on EFNB2 (Hsa)
- antxr1.L (ANTXR cell adhesion molecule 1 L homeolog): implicated via orthology, IEA based on ANTXR1 (Hsa)
- nf1.L (neurofibromin 1 L homeolog): marker via orthology, IEA based on NF1 (Hsa)
- gpx2.S (glutathione peroxidase 2 S homeolog): marker via orthology, IEA based on GPX2 (Hsa)
- actr3.L (ARP3 actin-related protein 3 homolog L homeolog): marker via orthology, IEA based on ACTR3 (Hsa)
- smarcc1.S (SWI/SNF related BAF chromatin remodeling complex subunit C1 S homeolog): marker via orthology, IEA based on SMARCC1 (Hsa)
- brca2.L (BRCA2, DNA repair associated L homeolog): marker via orthology, IEA based on BRCA2 (Hsa)

Further genes annotated to more specific terms (150):
- abhd5.L (abhydrolase domain containing 5 L homeolog)
- abhd5.S (abhydrolase domain containing 5 S homeolog)
- anxa7.L (annexin A7 L homeolog)
- anxa7.S (annexin A7 S homeolog)
- arpc2.L (actin related protein 2/3 complex subunit 2 L homeolog)
- arpc2.S (actin related protein 2/3 complex subunit 2 S homeolog)
- bax.L (BCL2-associated X protein L homeolog)
- bax.S (BCL2-associated X protein S homeolog)
- bcl2.L (B-cell CLL/lymphoma 2 L homeolog)
- bcl2.S (B-cell CLL/lymphoma 2 S homeolog)
- bcl2l2.L (BCL2-like 2 L homeolog)
- bcl2l2.S (BCL2-like 2 S homeolog)
- birc7.L (baculoviral IAP repeat containing 7 L homeolog)
- birc7.S (baculoviral IAP repeat containing 7 S homeolog)
- borcs5.L (BLOC-1 related complex subunit 5 L homeolog)
- braf.L (B-Raf proto-oncogene, serine/threonine kinase L homeolog)
- braf.S (B-Raf proto-oncogene, serine/threonine kinase S homeolog)
- ccdc17.L (coiled-coil domain containing 17 L homeolog)
- cd44.L (CD44 molecule (IN blood group) L homeolog)
- cd44.S (CD44 molecule (IN blood group) S homeolog)
- chd4.L (chromodomain helicase DNA binding protein 4 L homeolog)
- chd4.S (chromodomain helicase DNA binding protein 4 S homeolog)
- cyp24a1.L (cytochrome P450 family 24 subfamily A member 1 L homeolog)
- cyp24a1.S (cytochrome P450 family 24 subfamily A member 1 S homeolog)
- daxx.L (death-associated protein 6 L homeolog)
- eef2.2.S (eukaryotic translation elongation factor 2, gene 2 S homeolog)
- eef2.L (eukaryotic translation elongation factor 2, gene 1 L homeolog)
- eef2.S (eukaryotic translation elongation factor 2, gene 1 S homeolog)
- emx2.L (empty spiracles homeobox 2 L homeolog)
- emx2.S (empty spiracles homeobox 2 S homeolog)
- erbb3.L (erb-b2 receptor tyrosine kinase 3 L homeolog)
- erbb3.S (erb-b2 receptor tyrosine kinase 3 S homeolog)
- fam151a.S (family with sequence similarity 151 member A S homeolog)
- fech.L (ferrochelatase L homeolog)
- fech.S (ferrochelatase S homeolog)
- fgfr2.L (fibroblast growth factor receptor 2 L homeolog)
- fgfr2.S (fibroblast growth factor receptor 2 S homeolog)
- flt3.L (fms related tyrosine kinase 3 L homeolog)
- flt3.S (fms related tyrosine kinase 3 S homeolog)
- fos.L (FBJ murine osteosarcoma viral oncogene homolog L homeolog)
- fos.S (FBJ murine osteosarcoma viral oncogene homolog S homeolog)
- fosl1.L (FOS-like antigen 1 L homeolog)
- fosl1.S (FOS-like antigen 1 S homeolog)
- fosl2.L (FOS-like antigen 2 L homeolog)
- fosl2.S (FOS-like antigen 2 S homeolog)
- foxa1.L (forkhead box A1 L homeolog)
- foxa1.S (forkhead box A1 S homeolog)
- gata1.L (GATA binding protein 1 L homeolog)
- gata1.S (GATA binding protein 1 S homeolog)
- gata6.L (GATA binding protein 6 L homeolog)
- gata6.S (GATA binding protein 6 S homeolog)
- gjb3.L (gap junction protein beta 3 L homeolog)
- gjb3.S (gap junction protein beta 3 S homeolog)
- gpx4.L (glutathione peroxidase 4 L homeolog)
- gpx4.S (glutathione peroxidase 4 S homeolog)
- gsk3b.L (glycogen synthase kinase 3 beta L homeolog)
- gsk3b.S (glycogen synthase kinase 3 beta S homeolog)
- gstk1.L (glutathione S-transferase kappa 1 L homeolog)
- gstk1.S (glutathione S-transferase kappa 1 S homeolog)
- gsto1.L (glutathione S-transferase omega 1 L homeolog)
- gsto1.S (glutathione S-transferase omega 1 S homeolog)
- gstp1.L (glutathione S-transferase pi 1 L homeolog)
- hpca.L (hippocalcin L homeolog)
- hpca.S (hippocalcin S homeolog)
- ier2.L (immediate early response 2 L homeolog)
- ier2.S (immediate early response 2 S homeolog)
- il16.L (interleukin 16 L homeolog)
- il16.S (interleukin 16 S homeolog)
- jak2.L (Janus kinase 2 (a protein tyrosine kinase) L homeolog)
- jak2.S (Janus kinase 2 (a protein tyrosine kinase) S homeolog)
- jun.L (jun proto-oncogene L homeolog)
- jun.S (jun proto-oncogene S homeolog)
- junb.L (jun B proto-oncogene L homeolog)
- junb.S (jun B proto-oncogene S homeolog)
- kcnh1.L (potassium voltage-gated channel subfamily H member 1 L homeolog)
- kcnh1.S (potassium voltage-gated channel subfamily H member 1 S homeolog)
- kdm6a.L (lysine demethylase 6A L homeolog)
- kdm6a.S (lysine demethylase 6A S homeolog)
- kdr.L (kinase insert domain receptor L homeolog)
- kdr.S (kinase insert domain receptor S homeolog)
- kmt2b.L (lysine methyltransferase 2B L homeolog)
- kmt2b.S (lysine methyltransferase 2B S homeolog)
- lox.L (lysyl oxidase L homeolog)
- lox.S (lysyl oxidase S homeolog)
- map2k7.L (mitogen-activated protein kinase kinase 7 L homeolog)
- map2k7.S (mitogen-activated protein kinase kinase 7 S homeolog)
- mapk1.L (mitogen-activated protein kinase 1 L homeolog)
- mapk1.S (mitogen-activated protein kinase 1 S homeolog)
- mapk8.L (mitogen-activated protein kinase 8 L homeolog)
- mapk8.S (mitogen-activated protein kinase 8 S homeolog)
- mmp2.S (matrix metallopeptidase 2 S homeolog)
- mmp9.2.L (matrix metallopeptidase 9 gene 2 L homeolog)
- mmp9.2.S (matrix metallopeptidase 9 gene 2 S homeolog)
- mmp9.S (matrix metallopeptidase 9 gene 1 S homeolog)
- nos2.L (nitric oxide synthase 2 L homeolog)
- nos2.S (nitric oxide synthase 2 S homeolog)
- pcsk4.L (proprotein convertase subtilisin/kexin type 4 L homeolog)
- pcsk5.L (proprotein convertase subtilisin/kexin type 5 L homeolog)
- pcsk5.S (proprotein convertase subtilisin/kexin type 5 S homeolog)
- pfas.S (phosphoribosylformylglycinamidine synthase S homeolog)
- pik3r3.L (phosphoinositide-3-kinase regulatory subunit 3 L homeolog)
- pik3r3.S (phosphoinositide-3-kinase regulatory subunit 3 S homeolog)
- rab24.L (RAB24, member RAS oncogene family L homeolog)
- rab24.S (RAB24, member RAS oncogene family S homeolog)
- raf1.L (Raf-1 proto-oncogene, serine/threonine kinase L homeolog)
- raf1.S (Raf-1 proto-oncogene, serine/threonine kinase S homeolog)
- rgs5.L (regulator of G-protein signaling 5 L homeolog)
- rgs5.S (regulator of G-protein signaling 5 S homeolog)
- rictor.L (RPTOR independent companion of MTOR, complex 2 L homeolog)
- rictor.S (RPTOR independent companion of MTOR, complex 2 S homeolog)
- rnaset2.L (ribonuclease T2 L homeolog)
- rsph1.L (radial spoke head component 1 L homeolog)
- runx1.L (RUNX family transcription factor 1 L homeolog)
- runx1.S (RUNX family transcription factor 1 S homeolog)
- slc7a5.L (solute carrier family 7 member 5 L homeolog)
- slc7a5.S (solute carrier family 7 member 5 S homeolog)
- smarcb1.L (SWI/SNF related BAF chromatin remodeling complex subunit B1 L homeolog)
- smarcb1.S (SWI/SNF related BAF chromatin remodeling complex subunit B1 S homeolog)
- smc2.L (structural maintenance of chromosomes 2 L homeolog)
- smc2.S (structural maintenance of chromosomes 2 S homeolog)
- socs1.L (suppressor of cytokine signaling 1 L homeolog)
- socs1.S (suppressor of cytokine signaling 1 S homeolog)
- srsf4.L (serine/arginine-rich splicing factor 4 L homeolog)
- srsf4.S (serine/arginine-rich splicing factor 4 S homeolog)
- srsf5.L (serine/arginine-rich splicing factor 5 L homeolog)
- srsf5.S (serine/arginine-rich splicing factor 5 S homeolog)
- srsf6.L (serine/arginine-rich splicing factor 6 L homeolog)
- srsf6.S (serine/arginine-rich splicing factor 6 S homeolog)
- stat1.L (signal transducer and activator of transcription 1 L homeolog)
- stat1.S (signal transducer and activator of transcription 1 S homeolog)
- stat3.L (signal transducer and activator of transcription 3 gene 1 L homeolog)
- stat4.L (signal transducer and activator of transcription 4 L homeolog)
- stat5b.L (signal transducer and activator of transcription 5B L homeolog)
- stat5b.S (signal transducer and activator of transcription 5B S homeolog)
- stat6.L (signal transducer and activator of transcription 6 L homeolog)
- stat6.S (signal transducer and activator of transcription 6 S homeolog)
- stra6.L (signaling receptor and transporter of retinol STRA6 L homeolog)
- stra6.S (signaling receptor and transporter of retinol STRA6 S homeolog)
- tet2.L (tet methylcytosine dioxygenase 2 L homeolog)
- tet2.S (tet methylcytosine dioxygenase 2 S homeolog)
- tgfb1.L (transforming growth factor beta 1 L homeolog)
- tgfb1.S (transforming growth factor beta 1 S homeolog)
- tp73.L (tumor protein p73 L homeolog)
- tp73.S (tumor protein p73 S homeolog)
- tpst1.L (tyrosylprotein sulfotransferase 1 L homeolog)
- tpst1.S (tyrosylprotein sulfotransferase 1 S homeolog)
- ubr5.L (ubiquitin protein ligase E3 component n-recognin 5 L homeolog)
- ubr5.S (ubiquitin protein ligase E3 component n-recognin 5 S homeolog)
- utp23.L (UTP23, small subunit processome component L homeolog)
- utp23.S (UTP23, small subunit processome component S homeolog)

Disease: colorectal carcinoma
A colorectal cancer that arises from the colon or rectum and invades through the muscularis mucosa into the submucosa.
Identifier: DOID:0080199
Synonyms: colorectal carcinomas
Parent terms: is a carcinoma; is a colorectal cancer
Child terms with annotated genes: colorectal adenocarcinoma (168)
